microRNA: mmu-miR-3091-5p
Species: Mus musculus
Database: DIANA-TarBase v9

Targets supported by HITS-CLIP (1):
- Chd7 (chromodomain helicase DNA binding protein 7)

Targets supported by qCLASH (1):
- Ppia (peptidylprolyl isomerase A)
